Organism: Homo sapiens
Source: Harmonizome dataset Allen Brain Atlas Prenatal Human Brain Tissue Gene Expression Profiles
Set type: tissue
Association: gene-tissue associations by differential expression of gene across tissues
Measurement: gene expression by microarray

High expression (1643):
LINC00689, FGFR4, PDIA5, LRRN1, MYO7A, PLEKHA5, GSC, TSC22D4, MFAP4, RFX4, CCND1, FREM1, PLCL1, HES6, FAM117A, WNT11, PPP1R13L, EFHD2, MSX2P1, CDC42EP4, CASP9, EDA, RIOX2, GALNT3, WWTR1,
WRN, LAMA5, NIN, AXIN2, VIPR2, MLPH, GMPR, TSPAN33, LPAR3, SMPD2, TSHR, POTEI, THAP12, DLL3, OLIG3, WNT5A, FHL5, MSX2, SMCO4, ASS1, GPR152, SUN2, METTL1, GYPC, WDR3,
RRAGD, EXPH5, TGFBI, SYPL1, ANGPT1, RGR, KRTAP17-1, MASP1, TAB2, ZC3H14, MLIP, AR, FRZB, ALG8, PABPC4L, PIGO, ANGPTL1, PRDM6, HSD11B2, HOGA1, TMEM238, NINJ1, PIGN, GLA, NCBP1,
SPACDR, BCAN, RHOBTB3, TMA16, PIRT, RTCB, SLFN11, ROR2, ADGRA3, PAX3, ELN, CDH15, POMT2, PTBP1, PCDH18, OLFML2B, S1PR3, CGAS, ZDHHC1, PI16, MUC20, ADAMTSL4-AS1, TMPRSS7, S100A2, PRDX4,
RPN1, ACER1, HIBADH, PLP1, ARAP2, DYNC2I2, ZDHHC22, SLC8B1, HOXB2, HRH1, SMOC1, WASF2, SFRP4, CMTM3, RASSF9, POT1, PLPP1, HOXA2, GALNT4, ANG, NIF3L1, CLDN10, VGLL3, ADGRG1, PTK2,
HOXB3, HACL1, COL28A1, PHEX, TMEM220, CCDC66, GPC1, RCN1, ACSS1, DLL1, MFNG, TNFRSF11A, DPY19L1P1, C3orf22, DPH6, CYYR1, MEP1A, COL21A1, CRLF1, NOXO1, IFNGR1, CELA2B, MLH3, STK3, WNT5B,
LRP11, TTC8, ITGB4, WDR75, INTS8, RSPO2, ECM2, OSBPL11, ANTXR2, G6PC2, DECR1, FBLN5, SRGAP2C, HLA-DQA1, PPP1R14A, ANGPTL2, UBXN8, AFF1, COL12A1, GDPD2, MYCL, GCAT, PHGDH, HEY2, SLC16A10,
LAMA2, NUP43, IGFBPL1, TGFB2, HES4, JAM2, DCSTAMP, KRTCAP2, TXNRD3, NES, RAB36, TRAPPC6A, SF3B1, LMNA, LMAN2, RIN2, HSPA2, WAPL, CDC25B, GRIN2C, PRMT9, SNAPC1, CYP27A1, HOXA-AS2, STEAP1,
F5, AQP1, MGP, BBS10, POC1B, TNP1, DCT, UBE2NL, CCDC89, ITGB3BP, CTSH, TRMT10A, KIAA1755, HSP90B1, SMC2, HSD17B10, IRX2, PCCB, MTHFD1, MAN2B1, LGR4, TCTN3, HOXB4, HAO2, RASL12,
GDF1, EMG1, C7orf57, NET1, CIB1, SPATA42, ZMPSTE24, NSMCE3, CWF19L1, APCDD1, TMEM184B, THAP10, CGGBP1, LZTFL1, FDXR, BARHL1, CYP4F8, AK1, NKAIN4, RPAP2, MBNL3, UGT2B15, RPGR, SEPHS1, DRC10,
TANC1, TOR3A, ECRG4, EXOC5, EFCAB12, EEF1D, ACTN1, AGPAT5, HYDIN, HOXA3, CD109, SDF2L1, FOLR1, EEF1AKMT1, FOLR3, CXCL6, DAND5, NIFK, RBBP7, TMEM106B, TMEM67, MEST, CRLS1, WDR90, EDNRB,
ANTXR1, CCT6A2P, DNAAF3, CERS1, PCARE, DNAH6, PPWD1, GPSM2, SMAD1, CCDC80, ZNF24, MEIS1, GMPS, PRODH, ILDR2, CFAP161, CCDC40, LMNB2, BARD1, WEE2-AS1, OSTC, PIBF1, PLA2G4F, GAB1, PRDX6,
SEMA3B, SCRN2, CLN5, MEGF6, GPRC5A, TPPP3, DONSON, GLCCI1, DRG2, MIB1, FOXJ1, MAK, ODAD3, BRAT1, AHNAK, RNF141, PTRH2, SLC39A11, AK7, SPMIP6, GEN1, FANCC, ATRAID, TMEM51, FMO2,
BTN3A2, ENKD1, TMEM231, CEACAM22P, MIPEP, MKS1, CLEC18A, BCKDHB, NDC1, CYP39A1, SPEF2, DRC7, IFT46, ADAMTS18, PLAC8, TTC7A, CLEC18B, LRP2BP, KIF9, SYTL3, CFAP73, DDX54, SPAG8, RBMX, MLF1,
MBTPS2, BLID, RECQL4, CCDC167, GGCX, OSTCP1, TCTN2, DZIP1L, GPM6B, DYNLT5, FBXW9, TPCN1, HMMR, SLC40A1, SPA17, TEKT1, LMCD1, KIF19, CCT6A, APRT, CSE1L, CFAP91, CRB2, HADH, MBNL1,
CCDC39, ACO1, LRRIQ1, PLEKHF1, PGRMC2, CFAP96, STOML3, POLD3, ETAA1, CLXN, ODC1, CIMAP3, PDIA6, CFAP126, CEP83, IFT122, MUTYH, DAW1, DRC1, SPEF1, SLK, KCNJ13, TEX9, TCTN1, CAPN13,
DNAH9, TMEM223, EED, DRC3, RPA3, PDIA4, CFAP77, EPOP, RSPH4A, POLR1C, FHAD1, PPAN-P2RY11, TBL1XR1, HAPLN1, LRRC71, KLF13, ZMYND10, SOX8, GLIPR2, MYO5C, NOC3L, FAM81B, NXT2, TMEM256, DNAI3,
GAS2L2, CCDC146, CAPS, DDOST, DNPH1, CFAP52, PUF60, ZBBX, URB2, DNAAF6, TMEM179B, DNALI1, SPATA1, ST6GALNAC4, MANF, LCA5, RIBC1, ZSCAN5A, STAG2, NR1H2, DNAI7, ANGEL1, BTC, TPRA1, COL2A1,
SPATA17, CFAP69, BCAR1, CSRP1, CHID1, PSENEN, ITGA4, TST, TMEM243, CBY1, CFAP90, DNAH12, DPP7, DNAH7, SBSPON, TMBIM1, FILIP1, SAV1, REST, ST6GALNAC3, MRPS28, CCDC138, CFAP44, EVI5, HIPK1,
IDUA, CFAP276, TMEM168, PPP4R4, PLTP, RPGRIP1L, RBAK, SPDL1, CFAP70, PIH1D2, STXBP4, ARMC2, STUM, CIMAP1B, NOP9, SERPINA3, LRRC23, TCEA1, GEMIN8, ZSCAN31, ARMC3, MGST1, USP16, SLC31A1, PKN3,
LRGUK, PIK3R4, CCDC74A, CCDC170, MNS1, MAGEB2, CFAP45, CACNA2D3, CFAP144, KPNA2, ARSA, MORN5, SMO, CCDC74B, EFHC1, SLC38A3, DIPK2A, CIMIP5, DNAAF10, DEPDC7, RNF26, TIMM8B, LRRC46, TMEM74, KATNAL2,
GPR135, NLRP14, FZD10, UBE2J1, DNAAF11, CFAP43, WDR54, RGS22, SLC16A2, PSAT1, GPR180, MXD3, RUFY1, ZC2HC1C, HOXD3, TOGARAM2, ANOS1, STX10, CFAP210, TLL1, SLC51B, ATP6V0A2, CCNB1, SPAG6, DRC2,
ABCC9, DNAI1, ZHX2, CAPSL, CLEC9A, PIERCE1, LOC401098, OMA1, EFHC2, DYNC2H1, VPREB1, TSNAXIP1, PPIL3, IRAK4, ADD3, ST6GALNAC2, DDIAS, ZNF511, DNAAF8, CANX, NBN, PLXNB2, RAD21, CP, CFAP100,
CETN2, OSCP1, ASF1B, PPP1R42, TMEM161A, DNAI4, PYCR3, ING5, DHRS7B, STOML2, CFAP206, LFNG, MRPL47, C10orf105, CEP41, LRRC34, RP2, PTRH1, SMAD5, RSPH1, MRAP, MPST, MAP3K19, EIF3E, INPPL1,
PDZK1IP1, C19orf18, PPIB, SEM1, FBXO28, SPATA24, PARD6B, EYA2, PLA2G4A, METRN, BOC, RMDN3, SAMD13, SPAG17, TOB1, NUCKS1, HFM1, WWOX, CATIP, CCDC81, VEZF1, PPP4R1, ZNF410, DSG2, SIX5,
MYBL1, ITGA7, CDK2AP1, CASC2, TM9SF1, LRTOMT, DNAAF19, CFAP65, GRSF1, ATP2B4, IQUB, CCDC28A, ICE2, ANAPC10, IFT38, BMP6, PRR5L, CKAP2, SLC16A4, GNAI2, DACH1, TMTC3, LRRC18, ACSM1, UBR2,
PLAC9, SPICE1, SMIM19, FAM181A, BUB1B, CD36, TSEN15, TMEM45A, B9D2, SEPHS1P4, POU4F2, GLIS3, ENKUR, KIAA0753, DYNLRB2, NUP133, TCHP, UQCC3, C1orf141, SCAMP2, NEK11, TET1, CCDC22, FANCM, ENOSF1,
TNFRSF12A, FAT1, PPIL6, DPY19L4, RBBP4, RIBC2, GOLM1, UROD, ATL3, IRAK1BP1, DYDC2, FCSK, ZNF267, DEPDC1, TOGARAM1, PTGS1, RBM39, EFHD1, CENPE, MIR924HG, CFAP418, PYCR1, HROB, ABCB6, YIF1A,
SLC19A1, MBNL2, CACUL1, PTPN13, WDR49, NUP107, TEAD1, TOMM5, CHTF18, LPAR4, STXBP3, ATAD3A, ZNF446, S100B, FMO1, GPBP1, PTCD3, FLII, LRRC45, HEY1, RPL13AP17, BMP5, CLU, CFAP107, TGIF1,
C22orf15, GLT8D1, LINC00312, CIMIP6, AASDH, FLNC, HOXA4, HSPA4, MRPS33, RARRES2, CIMIP2B, UNC119B, BCL2L12, EEF1DP3, MLH1, OGFOD3, PDK3, CBS, CFAP299, C5, OCLN, TGDS, TSPAN19, CHDH, DRC9,
MCM4, DPAGT1, SH3PXD2A, NWD1, IFT70A, MAGEA2, ERLIN1, ECT2, NSMCE2, KRT5, MAP3K1, SVIP, STMND1, NRN1L, CMTM4, CCDC159, SLC35A3, MRPL11, STK38L, WDR38, SELENOO, TSPAN6, CDC34, GCLC, CFAP251,
NUP155, CFAP119, WDR93, MAGOH, ZNF22, REEP4, RCN2, HMG20B, PRORP, AKAP14, MRPL17, FHL1, RFC5, MOB1B, UBXN10, CCDC34, MAP7D3, RAB32, RSPH14, LOC390282, SAXO2, TSGA10, TUBB4B, NEK10, OSTCP2,
WNT1, SASS6, ITPKB, AKR7A3, NKAPP1, EIF2D, CD44, KRT7, AGBL2, CCDC13, DNAH11, GTF3C3, OLFML2A, TSPAN12, GEMIN6, CRISPLD1, AGA, SASH1, SLC47A1, PPT1, SLC6A10PB, CAT, SPAG1, MSX1, C22orf23,
IQCK, FANCD2, CD69, SPART, CERS2, ROPN1L, CHURC1, C8orf76, PRKD1, CLGN, E2F1, CRABP1, BUB3, CFAP53, ZNF295-AS1, PLD2, ZBTB24, NPTX2, COLQ, TONSL, PPP1CC, AQR, MGMT, FIRRM, DNAAF5,
L3HYPDH, SELENOK, TMEM47, MYCBP, SLC22A3, GINM1, SLC35B2, PMAIP1, TMEM253, ANXA4, BSG, TMEM254, C3orf70, ZNRD2, TMEM165, ZMYM6, COMT, MFRP, CCDC47, SWAP70, TXNDC12, METTL13, GNPTG, SERPINH1, CHI3L2,
HOATZ, NKD1, PPIC, APOL4, CXXC5, DTYMK, IRX1, RPLP0P2, AKR7L, RBBP8, SLC47A2, HACE1, HESX1, MEIG1, KANK1, TYW3, SP9, ASB14, BMF, MARVELD2, EMP2, TPTE2P3, CFAP157, PPIF, FEN1,
ARHGAP17, AGTRAP, RELL1, SPATS1, HMSD, RFTN2, IMMP1L, CCDC191, PLEC, SMIM30, AEBP2, COA4, HAUS4, CCDC102A, ADAMTS16, RGN, SUGT1P4-STRA6LP-CCDC180, PRKD3, NSMAF, TMEM106C, NPBWR1, RDX, ENPP1, AQP4-AS1, BNIP2,
RBIS, SLC16A1, ANXA1, GANAB, C1orf56, TMEM107, CENPQ, AMDHD2, PHF11, AASS, MEPCE, BBX, DNAJC10, CLDN5, RNASEH2C, CCDC8, POLR1H, SEPTIN10, B3GNT5, BIN3, ZMYND12, IL17RB, TRAIP, AJAP1, CPSF4,
GMCL1, FANCG, COMMD4, TFDP2, ING3, GLB1L, ZNF503-AS1, BCL7C, CHST6, TTF2, BMPR1B, ALG3, DYDC1, VDR, SFXN2, ARHGAP5, ADAM15, LAMA1, THUMPD1, CFAP221, COL6A2, FAM167A-AS1, ECI1, FBXO43, DPH5,
ACAD10, PRR18, CFAP74, BAG2, PARP4, BMP2K, EBPL, SELENOF, NUP205, ADIRF, ALDH1B1, IFT81, HMGB1, DTWD1, PRMT2IP, ZNF20, GNL3, SLC38A6, CABCOCO1, WDR5B, TGIF2, CDCA3, FBXO30, LSM2, ARL13B,
GOLPH3L, IFT56, GRAMD2A, LRRC43, MAT2B, MRPL42, ABHD4, COX14, ODAD2, CDCA2, TRAM1, SIVA1, DNAAF4, IFT57, DYNC2LI1, ZBED3, IGSF1, CHST14, NUP54, PPP1R36, SPATA33, SAXO4, CAVIN1, TTC29, DEUP1,
ITGA6, CDK1, HMBS, ZNF474, CLDND1, DCAF13, SMARCA5, NUP62CL, XRCC4, IFT70B, DDR1, NELFE, OXR1, UBA7, PAX6, SNX31, SLC71A2, CA14, NTPCR, NAPSB, ORAI3, INKA2, PAICS, MIS12, FAM120A,
DHRS4-AS1, COPS8, MANEA, ZSCAN30, TTYH1, USP18, EIF5A2, PURB, C2orf81, POP5, CSTF2, STK33, MDH1B, SIGLEC7, PLAAT4, TMEM248, QTGAL, CFAP300, FAM111A, ACOT9, BAIAP3, C5orf15, ADAM17, RBBP9, HEATR5A,
CHD7, AURKB, DERL3, GCFC2, RHPN1-AS1, EHF, DDX39A, UTP15, CCDC190, SNX13, YES1, GABRG1, UBE2T, MOB1A, POLE2, KIF22, FAM227B, BMP1, CYBRD1, KIAA2013, RPP25L, PSMB9, ODF2, SMAD3, IL11RA,
ZNF649, CCDC18, PPP6C, CBX2, WLS, H4C4, ELMOD2, TGFB1, RAB23, DNAJA1, PARS2, IFT22, P4HA1, EFCAB14, AEBP1, CAPS2, MAT2A, STIL, MND1, ALG1, SSNA1, DHRS4L1, BKGD, FICD, PRMT5,
FYB2, NUP153, SLC19A2, ENO4, FUCA2, RBM47, EMC2, PACRG, LMAN1, RAD51AP1, CTNNAL1, ELP4, MVB12A, PKNOX1, ACE2, LOC729680, PRDM5, ITGB1, FAM74A4, NCSTN, MCM5, NFYB, SOD3, WDR73, P4HB,
CHRAC1, MYO1E, SRBD1, WDR12, UST, HSD17B8, NRM, LIG1, IDH2, KIF20B, DLEC1, ACADVL, KCNRG, ZNF114, DCPS, C6orf118, SLC25A13, RASEF, FSTL1, IFT88, MORN2, WDR35, NECAP2, A2ML1, CMTM6,
NCF4, DENND2B, SLC25A35, OR1I1, LOC149351, LIAT1, CD99, LCA5L, TTC23, HAT1, NCAPD2, DCDC2, CLIC4, PHLDB2, KIF18A, DNPEP, GCSAM, TTR, RDM1, RHOC, CNPY4, EVA1A, FBLN2, CYP4V2, SPOUT1,
SOX6, TMEM190, TEX26, GALM, RNF43, ACY1, IGFLR1, LAMB2, PRIMA1, DHX15, ARHGEF26, THSD4, PTGER3, HSD17B14, NADK2, SENP6, EBF2, RSRP1, SLC2A12, NME5, IFT74, PARP12, DCDC1, HEMK2, ACP6,
ZFTRAF1, TLCD5, SUMF2, TMEM237, TMEM9, DDIT4, RLN2, TMCO1, MPDU1, PDCD7, XPOT, TMEM232, SCYL3, CACHD1, PLBD1, SDF4, CEP135, LEPROTL1, MRPL19, TXNDC5, SEC61A1, KLF15, ARAP1, MCM7, SHLD2,
NOX1, LOC100128164, MLEC, POLA1, PCBP4, CIMIP2C, IGDCC4, PHTF1, B3GLCT, SOCS4, PEMT, NMU, CLCC1, GNG5, TRIM29, AIRIM, ANKHD1-EIF4EBP3, ZNF367, MIF4GD, DCTD, KDSR, UEVLD, CENPF, IQCH, GRM1,
CIBAR2, ZNF524, KIF15, CERKL, H4C2, TAF12, GIN1, GLO1, S1PR1, AKR7A2, SLC25A21, PPIH, DNAJC24, PROM1, MSH6, MTBP, ACTMAP, CALML4, PDLIM4, PACRGL, PRP4K, FAM111B, IRF1, LOC100287728, BRIX1,
SLC29A1, ZIC5, ZNRF3, MPDZ, TRIM25, SPATA13, FLT3LG, CEP76, RHOBTB1, CYTL1, INAVA, PDLIM5, HLA-A, BCL2L11, SEC14L2, MC3R, DZIP1, EFCAB7, IQCB1, STK11IP, GK3, MKLN1, SLC6A8, HOXB5, TTC39B,
CCDC30, KIF5B, DNAI2, CENPK, CREB3L4, SEPSECS, CETN1, WDR4, TDP1, NEMP1, ZNF606, POLI, PLK4, GEM, SLIT2, KNSTRN, HAUS8, PRIMPOL, NKAP, CCER2, KIF14, TMCC3, HLA-F, RTRAF, MCM3,
TMEM138, NFIA, GBP1, RACGAP1, POLDIP3, DDO, PNKP, LIFR, CFAP58, NAE1, C19orf48P, PLOD1, PRPF40A, MSH5, TPBG, CCDC121, MPV17L2, TTLL5, IQGAP1, TSHZ1, CWC22, MCM6, HSPBAP1, COL9A2, MTERF3,
SCAF11, SPPL2A, TXNDC16, GMFB, SLC49A4, ASCC1, SUV39H1, LIPT1, MAEL, NUDT5, SIX4, TMEM141, DIAPH2, CPSF2, KHDC1, PKMYT1, LCE2B, EEA1, POGLUT3, VIM, DAD1, DNTTIP2, AGPAT2, ADK, DHODH,
WDHD1, OR10AD1, PALD1, TTC12, DIAPH3, CFAP92, CLN6, SEC16B, PAQR4, FAM74A1, DRAM1, GRIN2A, PCOTH, OIP5, ACRBP, GCLM, CDT1, MON2, SEPTIN9, CNNM2, SKIL, TMX2, ARHGAP5-AS1, NAT8B, ALG14,
SORBS1, PRCP, LRRC9, EPHB4, TYMP, COQ8A, SLC26A7, XRCC5, CHIC2, H2AX, BAG3, MTREX, JKAMP, SEC11A, OSGEP, PGC, GPR65, NFKB1, KIAA1210, RCL1, C21orf91, PRMT3, MED21, BRCA1, POLD1,
FOXP2, CNOT1, TBC1D15, ZNF408, RPN2, SF3B6, NEK2, DPM3, CTBS, STK26, TLCD3A, SNX5, PARP9, MDP1, TYW1, TAP1, RIPK2, STK36, UGGT2, ACADSB, PEBP4, RTKN2, GALNT7, CDC6, ARL5A,
CCDC117, NFIC, MYBL2, LAS1L, GALNT15, PPP2R1B, KRTAP2-4, ZFY, TGM3, NIBAN1, TRDMT1, CSTF2T, FERMT1, EFS, ABCB7, HLA-E, RFESD, PSME1, DRC8, ANKMY1, PM20D2, SPAG9, PROSER1, PMP22, ANKRD13C-DT,
OGFRL1, TPM2, ATG4C, CDK4, LTA4H, FAM199X, RNASEH2A, MIER3, LINC00926, LDLRAP1, RNF13, PROSER3, F2RL3, GAS2L1, LINC00310, PHB1, FGF2, SPRTN, LAMP2, ELL3, CFAP298, NPHP1, RLIMP3, ZWINT, TJP2,
CENPI, IVD, SGO2, TMED7, MSRB1, HM13, LBR, CCDC85C, BBS1, PLSCR4, SACM1L, PARPBP, ABCD4, SMNDC1, HINT2, FBXO47, ENOX2, RPS7, LRBA, PPIL4, XPNPEP3, HLA-DPA1, MRPS16, STAT1, ODAD4,
DUS3L, SGO1, ZCCHC4, FXYD2, ZNF503, TACC3, ADAMTS4, DYRK3, OR56B1, RGP1, HMGB1P16, OFD1, HEG1, KIF13B, FUBP3, FAP, TEFM, ULK4, CHUK, BRCA2, KIF4A, RAB5IF, C11orf97, NBAS, PSMA3,
MRPL50, DNAL1, CCT6B, ZBTB11, PGAM2, PSKH1, RAD54L, KHNYN, SERPINI2, EIF3G, ITGAL, TMEM63A, NRG4, TRPS1, C11orf16, RIDA, CASP7, BTD, HLA-DQB2, ACOT11, LSM3, BPIFB2, PRIM1, REPIN1, MYLK3,
TYR, TMEM267, ITGB5, POC1A, CIMIP1, ANKRD26, SLC27A6, ANXA5, CMTM5, CYREN, TRIP11, SSR1, IFT80, ARHGAP12, MTRR, TTK, CCDC9, ZNF19, CFAP47, SNX19, GCDH, VN1R5, SP1, NR1H4, SUMF1,
BBS4, EFCAB6, IPO8, CFAP184, EEF1AKMT3, RBPMS2, POFUT3, TROAP, CENPU, C3orf38, AJUBA, CHD1, IL6ST, TMED5, EFNA4, PF4V1, GJA1, CDK5RAP3

Gene set: pontobulbar body
